GO term: mechanosensitive monoatomic ion channel activity
Species: Aspergillus nidulans FGSC A4
Database: Gene Ontology annotations
Description: Enables the transmembrane transfer of an monoatomic ion by a channel that opens in response to a mechanical stress.
Identifier: GO:0008381
Synonyms: mechanically gated channel activity; mechanically-gated channel activity; mechanically-gated ion channel activity
Parent terms: is a monoatomic ion channel activity; is a gated channel activity
Child terms with annotated genes: mechanosensitive monoatomic cation channel activity (2)
Aspect: molecular function
Evidence codes: IBA biological aspect of ancestor

Genes annotated directly (1):
- ANIA_02823 (uncharacterized protein): enables, IBA

Further genes annotated to more specific terms (2):
ANIA_07571 ANIA_06053
